# AMIGO2

Organism: Homo sapiens
Source: miEAA, miRTarBase mature

microRNAs (2):
hsa-miR-155-5p, hsa-miR-124-3p
